Organism: Danio rerio
Source: Gene Ontology annotations
Aspect: cellular component
Evidence codes: IEA electronic annotation

Genes annotated directly (3):
- dnm3a (dynamin 3a): located in, IEA
- pstpip1a (proline-serine-threonine phosphatase interacting protein 1a): located in, IEA
- dnm1b (dynamin 1b): located in, IEA

GO term: uropod
A membrane projection with related cytoskeletal components at the trailing edge of a cell in the process of migrating or being activated, found on the opposite side of the cell from the leading edge or immunological synapse, respectively.
Identifier: GO:0001931
Synonyms: uropodium
Parent terms: is a plasma membrane bounded cell projection; part of cell trailing edge
